Organism: Canis lupus familiaris
Source: Gene Ontology annotations
Aspect: biological process
Evidence codes: IEA electronic annotation

Genes annotated directly (1):
- DDAH1 (dimethylarginine dimethylaminohydrolase 1): involved in, IEA

GO term: positive regulation of nitric oxide-cGMP mediated signal transduction
Any process that increases the rate, frequency or extent of nitric oxide-cGMP mediated signal transduction.
Identifier: GO:0141150
Parent terms: is a regulation of nitric oxide-cGMP mediated signal transduction; is a positive regulation of intracellular signal transduction
Regulates: positively regulates nitric oxide-cGMP-mediated signaling
